Organism: Homo sapiens
Source: Harmonizome dataset DISEASES Text-mining Gene-Disease Association Evidence Scores
Set type: disease
Association: gene-disease associations from automated text-mining of biomedical literature
Measurement: association by text-mining

Genes (17):
EHF, BCHE, POMC, KNG1, DLL1, LAP3, MS4A2, CABIN1, G6PD, TARS1, ALPG, ALPP, ALPL, NPS, TAC1, LYZ, DECR1

Gene list: neurodermatitis
